Gene set: PMC9246109-pbio.3001682.s004.xlsx-deseq TypeIIvsTypeIII up-Type II Arrested Versus Type III Up-Regulated
Species: Homo sapiens
Database: Enrichr library Rummagene signatures
Study: PMC9246109
Set type: gene sets mined from supplementary tables of open-access papers
Resource: https://rummagene.com/

Labelled up (180):
ABHD2, ACTL7B, ANXA7, AOAH, ARHGAP40, ARL4D, ARMC2, ARVCF, ASAH2, ATAD3A, ATAD3B, ATAD3C, BECN2, BICDL2, BMP6, BTBD2, C1QTNF6, CAMK1, CAMTA2, CCDC194, CCDC22, CCDC25, CCDC77, CCDC92, CD99L2,
CDC42EP5, CDH3, CELSR1, CFP, CHRNA4, CLEC2D, CSDC2, CTTNBP2NL, DDI2, DDX43, DDX59, DLX3, DNAAF9, DNMT1, EBF1, EFCAB10, EIF2A, ELFN2, ESCO2, EVPL, FAM209A, FAM209B, FAM228A, FNDC11, FTCD,
GARIN5B, GBX1, GCOM1, GPR158, GYG1, HAS3, HDAC10, HELZ2, HIF3A, HIPK4, HSPA12B, IGFALS, IL11, IL23R, IL2RB, ING3, INPP5J, IRGC, KATNAL1, KCNE5, KCNH3, KCNJ4, KCTD17, KHDC3L, KLK14,
KPNA7, KRTAP10-1, KRTAP10-10, KRTAP10-11, KRTAP10-12, KRTAP10-2, KRTAP10-3, KRTAP10-4, KRTAP10-5, KRTAP10-6, KRTAP10-8, KRTAP10-9, LILRA1, LILRA2, LILRA3, LILRA4, LILRA6, LILRB1, LILRB2, LILRB5, LIMA1, LRRC37A, LRRC37A2, LRRC37A3, LRRC37B,
LRRC75B, LRRK1, LRRN4, MAP3K7CL, MAP4K2, MYZAP, NANOG, NANOGP1, NANOGP8, NFKBID, NKPD1, NOBOX, OAF, PAIP1, PCDH15, PDGFB, PDZD4, PLXNB3, PNCK, PNMA8B, POLR2M, PREX1, PRKD2, PROB1, PROSER1,
PRR14, R3HDM4, RASA4, RASA4B, RIMS3, RND1, RNF20, RNF215, RNF38, RRM2, SACK1E, SBK3, SCARF2, SCYL3, SDE2, SEC14L5, SEPTIN6, SERHL, SERHL2, SERTAD1, SGK1, SH3KBP1, SLC17A9, SNAI1, SRPK3,
SSTR3, SYNE4, SYSRN, TAFA5, TFAP4, THNSL1, TMCC1, TMEM150B, TMEM59L, TMEM89, TNFRSF12A, TRAM2, TSPEAR, TTYH1, TUBG2, UBOX5, UBTD1, UHRF1, UPB1, VSTM2L, WDR76, YJU2, ZDHHC8, ZFPM2, ZNF280B,
ZNF296, ZSCAN5A, ZSCAN5B, ZSCAN5C, ZSCAN5DP
